increased circulating arginine level
Mus musculus, Mouse Genome Informatics, Mammalian Phenotype annotations of single-gene genotypes

increase in the amount per unit of blood of arginine, an alpha-amino acid that is glycine in which the alpha- is substituted by a 3-guanidinopropyl group; usually associated with a deficiency of arginase

Identifier: MP:0030661
Synonyms: argininaemia; argininemia; hyperargininaemia; hyperargininemia
Parent terms: is a increased circulating amino acid level; is a abnormal circulating arginine level; is a increased arginine level

Genes whose perturbation gives this phenotype (2):
- Arg1 (arginase, liver): Arg1<tm1Rki>/Arg1<tm1Rki> PMID:12052859
- Arg2 (arginase type II): Arg2<tm1Weo>/Arg2<tm1Weo> PMID:11154268; Arg2<tm1Weo>/Arg2<+> PMID:11154268
